Organism: Rattus norvegicus
Source: Rat Genome Database disease ontology annotations
Evidence codes: ISO sequence orthology

Genes annotated directly (1):
- Ppox (protoporphyrinogen oxidase): ISO from OMIM; ISO from ClinVar PMID:12699245

Disease: Variegate Porphyria, Childhood-Onset
A rare disorder of heme biosynthesis characterized by severe PPOX deficiency, onset of photosensitization by porphyrins in early childhood, skeletal abnormalities of the hand, and, less consistently, short stature, impaired intellectual development, and seizures. Caused by homozygous or compound heterozygous mutation in the protoporphyrinogen oxidase gene (PPOX) on chromosome 1q23.
Identifier: DOID:9007255
Synonyms: Variegate Porphyria, homozygous variant; VPCO
Parent terms: is a variegate porphyria
